Organism: Nakaseomyces glabratus CBS 138
Source: Candida Genome Database phenotype annotations

Genes whose perturbation gives this phenotype (1):
- ADE2 (phosphoribosylaminoimidazole carboxylase ADE2): null, haploid, classical genetics, red colony color due to the accumulation of intermediates of purine biosynthesis PMID:11438645; null, haploid, classical genetics, red colonies due to the accumulation of a red-pigmented intermediate PMID:16078083

Phenotype: colony color: abnormal
The color of colonies of cells growing on a solid substrate.
